# Central core disease

Organism: Homo sapiens
Source: Enrichr library Rare Diseases GeneRIF Gene Lists
Set type: genes associated with a disease
Resource: https://www.ncbi.nlm.nih.gov/gene/about-generif

Genes (219):
MIR34C, NPHP1, MLC1, KIT, TGM2, SPINK1, FUS, TTC21B, TNS3, HLA-DRB3, APP, MAPKBP1, PARK7, PIK3CA, EBF3, KCNN3, INS, HFE, LEP, CDKN1A, BDKRB1, PON1, HEPACAM, ZBTB33, DNAJC5,
ASTN2, CHRNA7, ACE, VWF, CAPN1, REN, TMPO, AGT, SNCAIP, TPH2, PLK1, CSF1R, VTN, LAG3, TSHR, SCN5A, RYR1, NRG1, RORA, FGD1, PIK3R4, GATA4, MMUT, SAFB, MUC1,
GEMIN4, CDK5, PYCR2, C9orf72, VEGFA, LMNA, EIF4EBP1, BDKRB2, KRAS, TYR, ANXA1, TTN, MMP1, PHOX2B, MYO3A, VPS11, IL1RN, AGTR2, LEF1, HLA-DRB1, DDHD2, IL10, MIR20A, CYP11B1, PLAA,
KRIT1, NAGLU, SMN1, CD274, MYB, NFKB1, TXNL4A, CYP7A1, PRKN, OGT, LRRK2, CDKAL1, PCDH19, RUNX2, CALCA, ADAMTS4, IBSP, PDCD10, IL27, TP53, DLC1, INSR, MTNR1B, SLC35D1, FOXP3,
EGFR, NOTCH1, RUNX1, EXOSC8, PKD1, NOTCH3, PLA2G6, NFE2L2, CAPN5, HPSE2, SLC20A2, CLOCK, XPA, CST3, SNCA, TSPYL1, NFKBIE, CALR, IFNG, GRIK5, CCR6, APOD, KCNIP2, ABCG2, HLA-B,
PRNP, PIK3C3, ERN1, MT1E, PPARGC1A, HNRNPK, IFNL3, HDAC2, CHDH, SNRPD1, CFH, NCAM1, IL6, KEAP1, VHL, HELLS, KCNJ10, TARDBP, NDUFS2, MERTK, COL5A1, DGKA, MYC, SYNC, MAPT,
KMO, AGTR1, NDUFS1, DES, CASR, MIR215, BPIFB1, AKT3, CD226, KNG1, ERBB2, HAND2, PIN1, CXCR3, TSPYL5, LDLR, DDX41, EFHD2, FGF12, MSX2, IKBKB, DCTN1, GFER, BDNF, MITF,
KLK1, PVR, SNCB, DDX20, PSMD10, FLNC, HMGB1, IL1B, CXCR6, PCDH15, NOS3, TIMMDC1, STING1, HPSE, AR, LIPF, MYH7, GSN, CAPN9, NDUFAF6, PLA2G4D, SGSH, BACE1, CD38, RAD52,
PIK3R2, APOE, HAND1, BCL2, TBX21, HNRNPA1, LGALS3, FABP4, TSPY1, SLC22A4, HSPA1A, CXCL8, ETV6, ERCC5, FH, PTEN, IRAK1, MEF2C, RUNX3
